Compound: phenolphthalein
Species: Homo sapiens
Database: DSigDB
Evidence: ChEMBL activity

Targets (2):
- CYP3A4 (cytochrome P450 family 3 subfamily A member 4): Potency 3981.1 nM; Potency 6309.6 nM
- GPR55 (G protein-coupled receptor 55): IC50 6667.18 nM
